TL
Caenorhabditis elegans, WormBase anatomy annotations

Tail seam hypodermal cell, postembryonic blast cell, functions as phasmid socket in L1

Identifier: WBbt:0004946
Parent terms: is a seam cell; is a tail precursor cell

Genes expressed here (18):
- pax-3 (Paired box protein 3 homolog): WBPaper00049356
- pak-1 (Serine/threonine-protein kinase pak-1): WBPaper00003060
- let-19 (Mediator of RNA polymerase II transcription subunit 13): WBPaper00025050
- tlp-1 (Zinc finger protein tlp-1): WBPaper00005188
- peb-1 (FLYWCH-type zinc finger-containing protein peb-1): WBPaper00024643
- lin-14 (Protein lin-14): WBPaper00001137; WBPaper00001468
- nhr-168 (Nuclear Hormone Receptor family): WBPaper00005281
- egl-18 (Putative transcription factor egl-18): WBPaper00042342
- dpy-22 (Mediator of RNA polymerase II transcription subunit 12): WBPaper00025050
- mab-5 (Homeobox protein mab-5): uncertain, WBPaper00001639
- ceh-16 (Homeobox protein engrailed-like ceh-16): WBPaper00024903
- psa-3 (Transcriptional coregulator psa-3): WBPaper00027741
- lin-17 (Frizzled-4): WBPaper00027345
- tcl-2 (T-cell defective protein 2): WBPaper00005832
- ceh-20 (Homeobox protein ceh-20): WBPaper00027741
- cye-1 (G1/S-specific cyclin-E): WBPaper00005708
- cdh-3 (Cadherin-3): WBPaper00002636
- pop-1 (Protein pop-1): WBPaper00004579

Genes expressed here: WBPaper00040986 (5):
ceh-41, zip-8, rbm-26, myrf-2, C50F7.5
